Organism: Mus musculus
Source: miEAA, miRTarBase mature

microRNAs (1):
mmu-let-7e-5p

microRNA set: Itga1
